# beta1-adrenergic receptor activity

Organism: Rattus norvegicus
Source: Gene Ontology annotations
Aspect: molecular function
Evidence codes: IBA biological aspect of ancestor; IDA direct assay; IEA electronic annotation; ISO sequence orthology; ISS sequence or structural similarity

Combining with epinephrine or norepinephrine to initiate a change in cell activity via activation of a G protein, with pharmacological characteristics of beta1-adrenergic receptors.

Genes annotated directly (1):
- Adrb1 (adrenoceptor beta 1): enables, IDA PMID:12514203; IEA; ISS; IBA; 1 more

Identifier: GO:0004940
Synonyms: beta1 adrenoceptor
Parent terms: is a beta-adrenergic receptor activity
